microRNA: hsa-miR-622
Species: Homo sapiens
Database: miRecords validated targets

Validated targets (2):
- KRAS (KRas proto-oncogene, GTPase): PMID 22016468
- ING1 (inhibitor of growth family member 1): PMID 21528065
